PMC6709869 F2
Homo sapiens, Enrichr library PFOCR Pathways 2023

Study: PMC6709869
Set type: genes read from a pathway figure of a published paper
Resource: https://pfocr.wikipathways.org/

Genes (10):
SIRT1 SIRT7 CXCL12 BCL2 ICAM1 CDC42 SIRT3 TICAM1 MSC MTOR
